Velcade(Bortezomib)
Homo sapiens, DSigDB

Evidence: text mining of abstracts

Genes named with it (150):
- EGFR (epidermal growth factor receptor): PMID 25002598, 21716143, 22495350, 22991197, 21750205, 22819259
- MCL1 (MCL1 apoptosis regulator, BCL2 family member): PMID 22128141, 23708819, 22054286, 23416210, 21454712, 20051518
- HSD17B1 (hydroxysteroid 17-beta dehydrogenase 1): PMID 22970818, 22970818, 23481040, 21215737, 21215737
- PRDX2 (peroxiredoxin 2): PMID 19913321, 22082269, 21454220, 21036165, 24165036, 20233973
- BID (BH3 interacting domain death agonist): PMID 21630305, 22229320, 24114123, 23832122, 24735925, 20190189
- HK1 (hexokinase 1): PMID 24297638, 24691427, 20022965, 22271897, 24815720, 21844328
- CYREN (cell cycle regulator of NHEJ): PMID 23965287, 20589379, 24327584, 24514010, 23233603, 23324855
- VEGFA (vascular endothelial growth factor A): PMID 21921444, 21534877, 22430634, 24624542, 22633546, 22541095
- SMC3 (structural maintenance of chromosomes 3): PMID 23686310, 21680752, 19965674, 24952679, 20371724, 20190189
- CDT1 (chromatin licensing and DNA replication factor 1): PMID 23589314, 23589314, 24899604, 21781497, 23467537, 21454483
- ATP8A2 (ATPase phospholipid transporting 8A2): PMID 20519734, 22947198, 22970818, 19583815, 23742826
- OPTN (optineurin): PMID 20604947, 20604947, 24908314, 24908314, 21802840, 24382707
- BAX (BCL2 associated X, apoptosis regulator): PMID 21729550, 22169296, 20418664, 22822672, 23762382, 23546223
- ABO (ABO, alpha 1-3-N-acetylgalactosaminyltransferase and alpha 1-3-galactosyltransferase): PMID 24851019, 22545199, 21696055, 20335829, 23622662
- CCND1 (cyclin D1): PMID 20578819, 24242215, 24210217, 20124509, 22231280, 23470832
- HBB (hemoglobin subunit beta): PMID 20072152, 22739170, 24604959, 22154669, 22040539, 21036057
- NFKB1 (nuclear factor kappa B subunit 1): PMID 23395385, 20604947, 20572799, 19850643, 20542572, 19835847
- DAND5 (DAN domain BMP antagonist family member 5): PMID 22566605, 23190608, 20351311, 20159940, 23878197, 24301524
- TNFSF10 (TNF superfamily member 10): PMID 21789791, 22420897, 19768634, 20561413, 23144078, 20515944
- MAP1LC3A (microtubule associated protein 1 light chain 3 alpha): PMID 19917281, 22362782, 24801902, 21270111, 22517429, 23079083
- VDR (vitamin D receptor): PMID 23311753, 22422823, 22683670, 23647513, 22315651
- H2AX (H2A.X variant histone): PMID 21917757, 20028860, 23360303, 23635777, 22653969, 22086447
- PGP (phosphoglycolate phosphatase): PMID 20561413, 21170988, 24738457, 21129258, 20675696, 20510040
- ABCA1 (ATP binding cassette subfamily A member 1): PMID 22087283, 21729547, 23863900, 20592098, 21680752, 21817095
- PPP2CB (protein phosphatase 2 catalytic subunit beta): PMID 22085493, 24789441, 20729919, 22983581, 21393428, 22537901
- TUBE1 (tubulin epsilon 1): PMID 24335344, 19907921, 24035926, 20068080, 22120110
- MTOR (mechanistic target of rapamycin kinase): PMID 20100206, 22154651, 21092307, 20574673, 20679769, 20952516
- MAF (MAF bZIP transcription factor): PMID 21350059, 24442204, 24210217, 20331454, 20124509, 22160056
- CD44 (CD44 molecule (IN blood group)): PMID 21083634, 23419151, 23419151, 23412907, 23647062
- TSC1 (TSC complex subunit 1): PMID 22964432, 23190346, 21862633, 20382844, 22363765, 22363765
- IRF4 (interferon regulatory factor 4): PMID 23138182, 22718837, 22024108, 22766978, 24528507, 20956803
- HRAS (HRas proto-oncogene, GTPase): PMID 22624710, 22154651, 24335104, 24747441, 23456262
- ATF3 (activating transcription factor 3): PMID 23916134, 24069168, 20022965, 21762082, 21844328
- TACR2 (tachykinin receptor 2): PMID 24475036, 23849988, 21440080, 22058221, 24389365, 24126540
- INS (insulin): PMID 20145517, 21916809, 22336990, 20026740, 20953363, 20797608
- CBX8 (chromobox 8): PMID 22677907, 21932424, 21448923, 20058240, 24055520, 23088964
- CD8A (CD8 subunit alpha): PMID 23428347, 19904235, 21233415, 20376900, 22896634, 24118387
- PLCB4 (phospholipase C beta 4): PMID 21603654, 21868517, 20159940, 20159940, 24209693, 24209693
- MMP2 (matrix metallopeptidase 2): PMID 24380732, 24205262, 24485799, 20429888, 21867604
- CYGB (cytoglobin): PMID 23514361, 21756535, 23111325, 20684753, 22087865, 20837660
- CTRL (chymotrypsin like): PMID 20331453, 23540790, 23460792, 23639651, 21609842, 24668894
- DKK1 (dickkopf Wnt signaling pathway inhibitor 1): PMID 22226939, 24370033, 25050331, 21569702, 21366694, 21366694
- TCOF1 (treacle ribosome biogenesis factor 1): PMID 20675696, 23169337, 22642934, 22642934, 20618339
- IL3 (interleukin 3): PMID 21247385, 24327544, 22271894, 24394665, 24394665, 24155950
- HMOX1 (heme oxygenase 1): PMID 22617388, 22617388, 23936317, 22670665, 22670665, 24380881
- NFKB2 (nuclear factor kappa B subunit 2): PMID 20806822, 21269258, 22090177, 24618474, 20110419, 20351311
- CASP8 (caspase 8): PMID 20388793, 22420897, 20026740, 22408249, 20561413, 20515944
- XBP1P1 (X-box binding protein 1 pseudogene 1): PMID 23161111, 22450313, 21603654, 21129256, 23868061, 22852048
- TP53 (tumor protein p53): PMID 22575449, 22575449, 24756373, 20096120, 23226303, 23428347
- BAK1 (BCL2 antagonist/killer 1): PMID 20418664, 23762382, 21139584, 20850924, 20371724, 20190189
- EMB (embigin): PMID 21841164, 24595136, 23588715, 23588715, 24155773
- WDR77 (WD repeat domain 77): PMID 23707853, 21909688, 21214673, 22324515, 23645448
- CEACAM1 (CEA cell adhesion molecule 1): PMID 21129258, 22702336, 22614932, 21518496, 23708974, 24045498
- ATG7 (autophagy related 7): PMID 24104452, 21270111, 23644654, 19583815, 20508647
- CASP9 (caspase 9): PMID 22739154, 22262760, 23823317, 20805366, 19965674, 21518486
- CEBPZ (CCAAT enhancer binding protein zeta): PMID 21209804, 21454219, 23107612, 21447826, 23916134, 22770877
- NR3C1 (nuclear receptor subfamily 3 group C member 1): PMID 20501894, 20501894, 22169295, 21862633, 23474678, 21330632
- CCNB1 (cyclin B1): PMID 21514426, 21755010, 20367638, 24319254, 23469177, 22967175
- CX3CR1 (C-X3-C motif chemokine receptor 1): PMID 24618845, 23088870, 23792097, 22262760, 23644654, 19583815
- COX8C (cytochrome c oxidase subunit 8C): PMID 21447826, 23279849, 21816954, 24510345, 24510345, 19937797
- CSH1 (chorionic somatomammotropin hormone 1): PMID 20472288, 20012563, 20351311, 22975377, 23913134, 23787122
- LDHA (lactate dehydrogenase A): PMID 23151071, 24952705, 22961993, 24300915, 20433602, 24664944
- CYP2C8 (cytochrome P450 family 2 subfamily C member 8): PMID 23260670, 22532034, 22532034, 22532034, 23111325, 20684753
- NSG1 (neuronal vesicle trafficking associated 1): PMID 21637851, 23421999, 21429402, 22087283, 23716467, 20088794
- CD34 (CD34 molecule): PMID 21674573, 23038970, 23334269, 23391654, 20068223, 23603914
- XIAP (X-linked inhibitor of apoptosis): PMID 21535957, 23363746, 23697845, 23998582, 20461078, 23703388
- BBC3 (BCL2 binding component 3): PMID 20051518, 24880680, 20418664, 23832122, 22933706, 20595817
- CXCL12 (C-X-C motif chemokine ligand 12): PMID 24475036, 23849988, 22058221, 21474670, 24504138
- IGFBP1 (insulin like growth factor binding protein 1): PMID 23138182, 22932796, 24713927, 23674497, 20505158, 21755010
- SH3PXD2A (SH3 and PX domains 2A): PMID 21637851, 21900193, 23233603, 24705344, 21325069, 23668210
- RNASEH2A (ribonuclease H2 subunit A): PMID 19837979, 20592098, 20952516, 23698252, 23209186, 20702821
- CIP2A (cellular inhibitor of PP2A): PMID 22085493, 24335617, 24789441, 20729919, 22983581, 21393428
- TRAPPC9 (trafficking protein particle complex subunit 9): PMID 21575928, 22671929, 22271810, 20943635, 24205262
- KIT (KIT proto-oncogene, receptor tyrosine kinase): PMID 23849988, 20028860, 22988056, 22308476, 24388362, 24052572
- SETD2 (SET domain containing 2, histone lysine methyltransferase): PMID 24297864, 21909688, 21671859, 21120582, 23645448
- MPP2 (MAGUK p55 scaffold protein 2): PMID 22071628, 22271891, 20074015, 20074015, 21941087, 21941087
- PTEN (phosphatase and tensin homolog): PMID 20165695, 22393246, 22393246, 20686120, 22285507, 21172343
- AURKB (aurora kinase B): PMID 21350059, 24085765, 22566605, 22610084, 20584662, 24122791
- ATM (ATM serine/threonine kinase): PMID 22552540, 22552540, 23015717, 21566061, 21950728, 21950728
- CYCS (cytochrome c, somatic): PMID 21459798, 21233415, 24563301, 22313636, 23093495, 20378569
- IL6 (interleukin 6): PMID 23013101, 22496598, 24096714, 21534877, 20663948, 23063726
- PPARG (peroxisome proliferator activated receptor gamma): PMID 23013101, 23990965, 22488443, 22781767, 22477151, 20561442
- CASP3 (caspase 3): PMID 22436457, 20723300, 20723300, 24004671, 23708819, 22809912
- RUNX2 (RUNX family transcription factor 2): PMID 19894220, 19656567, 24747566, 21129258, 21129258, 22702336
- TNF (tumor necrosis factor): PMID 19768634, 23179179, 24096714, 20213120, 24297638, 21626033
- MAPK3 (mitogen-activated protein kinase 3): PMID 24618474, 22301101, 19914061, 23975859, 21755010, 23012246
- BTK (Bruton tyrosine kinase): PMID 23872784, 22895878, 22615102, 22975686, 23782157, 21658626
- IRF6 (interferon regulatory factor 6): PMID 24363427, 20868490, 22538426, 20372109, 22789917
- MYOM2 (myomesin 2): PMID 21699382, 20805676, 21890654, 21921444, 23196469, 23243282
- NELFCD (negative elongation factor complex member C/D): PMID 22532520, 23505906, 23179902, 21865767, 24407159
- BTF3P11 (basic transcription factor 3 pseudogene 11): PMID 22726547, 25050331, 21569702, 22614932, 22101248, 23983166
- TIMM8A (translocase of inner mitochondrial membrane 8A): PMID 21895936, 22619306, 20584662, 23285100, 22196580, 24534329
- MMVP1 (myxomatous mitral valve prolapse 1): PMID 19913321, 20729919, 22352192, 21393428, 25077545, 22342571
- PCNA (proliferating cell nuclear antigen): PMID 20578819, 22047644, 20492666, 20530581, 24604959, 23075291
- DHX40 (DEAH-box helicase 40): PMID 22682027, 23038970, 24337419, 22701493, 20048187
- FN1 (fibronectin 1): PMID 24706190, 24788635, 23804425, 20515939, 23727662
- CHUK (component of inhibitor of nuclear factor kappa B kinase complex): PMID 22889356, 23416210, 19940859, 22819259, 24481412, 24337575
- CD79A (CD79a molecule): PMID 24252210, 23018640, 20555361, 20478922, 20722034, 22235146
- ERN1 (endoplasmic reticulum to nucleus signaling 1): PMID 22852048, 22538852, 22538852, 24486586, 21407177, 21407177
- NUP62 (nucleoporin 62): PMID 22200786, 22362782, 22393418, 21132543, 20110775, 23546223
- PRDM1 (PR/SET domain 1): PMID 22024108, 20530581, 20530581, 22766978, 21325069
- CD19 (CD19 molecule): PMID 22024108, 23745955, 24658332, 21454220, 22988056
- STAT1 (signal transducer and activator of transcription 1): PMID 20691806, 23449448, 20702412, 24327544, 24316557, 22006557
- CD4 (CD4 molecule): PMID 24103732, 22388831, 22951729, 23263505, 20371447, 23505906
- CDK4 (cyclin dependent kinase 4): PMID 22718837, 22718837, 20647473, 20201941, 23088964, 22211565
- HSPA4 (heat shock protein family A (Hsp70) member 4): PMID 21444945, 23449448, 21472244, 23669290, 23903894, 24086494
- FGF4 (fibroblast growth factor 4): PMID 24171104, 24619424, 23252346, 23252346, 24165036, 24165036
- CHEK1 (checkpoint kinase 1): PMID 22552540, 21566061, 22653969, 22653969, 22537224
- TNFRSF10B (TNF receptor superfamily member 10b): PMID 23428347, 20393880, 22495350, 20213120, 20213120, 22202031
- ELF3 (E74 like ETS transcription factor 3): PMID 20096120, 24004671, 19837979, 22572880, 23697845, 23545701
- STAT3 (signal transducer and activator of transcription 3): PMID 23428347, 20663948, 20606045, 23913134, 24625985, 19608275
- EIF4EBP1 (eukaryotic translation initiation factor 4E binding protein 1): PMID 22154651, 22767218, 20201941, 23383345, 22211565
- DDR2 (discoidin domain receptor tyrosine kinase 2): PMID 23114131, 22329352, 24210217, 24496825, 22160056, 21273588
- PARP2 (poly(ADP-ribose) polymerase 2): PMID 24586107, 21917757, 22691173, 23826755, 20383943, 23179902
- JAK2 (Janus kinase 2): PMID 21755010, 23279849, 20072651, 21816954, 24476219, 19937797
- IL2 (interleukin 2): PMID 23953575, 22532520, 24096714, 23505906, 23745955, 23991348
- ACKR5 (atypical chemokine receptor 5): PMID 23834525, 21884344, 21696048, 23994721, 24814755, 22500558
- PLAU (plasminogen activator, urokinase): PMID 22128141, 21447826, 23916134, 23877657, 23708974, 22995770
- ABHD14B (abhydrolase domain containing 14B): PMID 23266800, 20492666, 20492666, 21646547, 22313636, 23742826
- ALB (albumin): PMID 22712834, 20975307, 24273190, 24664944, 21628408, 20518367
- NCAM1 (neural cell adhesion molecule 1): PMID 21900099, 21083471, 23458070, 23113309, 24330858, 22789917
- CSF3 (colony stimulating factor 3): PMID 23038970, 23334269, 23253719, 23391654, 22479278, 22701493
- TAOK1 (TAO kinase 1): PMID 21874163, 20572799, 21729550, 19835847, 23467537, 19940859
- PAX3 (paired box 3): PMID 20572799, 22271891, 23814486, 22090177, 23822887, 20492666
- F9 (coagulation factor IX): PMID 23875690, 22821765, 21633906, 24261610, 22144178, 25031538
- COG3 (component of oligomeric golgi complex 3): PMID 20331454, 20520630, 21270111, 24335104, 23456262, 23534949
- GLI2 (GLI family zinc finger 2): PMID 24422998, 23696885, 20505154, 22235146, 24418325, 24552657
- BCL2L1 (BCL2 like 1): PMID 24204892, 22054286, 22391178, 23697845, 20051518, 20051518
- PR@: PMID 23121086, 23294279, 21120207, 22906230, 23293914, 22571447
- HDAC2 (histone deacetylase 2): PMID 20351311, 20351311, 23913134, 23913134, 23878197, 21867604
- ATN1 (atrophin 1): PMID 23437401, 21765917, 24223206, 20615981, 22511234, 24625985
- PGAP1 (post-GPI attachment to proteins inositol deacylase 1): PMID 22024108, 24528507, 20956803, 20515939, 24330858, 24849305
- BCL6 (BCL6 transcription repressor): PMID 22766978, 24705344, 24122791, 21120582, 22035756, 22508770
- POLD4 (DNA polymerase delta 4, accessory subunit): PMID 21729547, 24618474, 23698252, 24928860, 23257432, 21176351
- HSPA5 (heat shock protein family A (Hsp70) member 5): PMID 20546536, 22887890, 21106982, 24297638, 22200786, 20110775
- KDR (kinase insert domain receptor): PMID 22819259, 21445974, 21445974, 19914061, 23113309, 20367638
- AKR1B1 (aldo-keto reductase family 1 member B): PMID 23424652, 20584662, 21448923, 23088964, 21215737, 21871886
- HEBP1 (heme binding protein 1): PMID 21712452, 22617388, 21212410, 23936317, 21036165, 24670032
- CBLL2 (Cbl proto-oncogene like 2): PMID 21247385, 23328995, 23703388, 24801902, 20406983, 22933706
- USO1 (USO1 vesicle transport factor): PMID 21691261, 24386911, 20863623, 21963844, 23512567, 24177323
- EPHB2 (EPH receptor B2): PMID 21729547, 24442204, 23257432, 21176351, 24590311, 24293211
- IGH (immunoglobulin heavy locus): PMID 24242215, 23668200, 24496825, 23470832, 23801131
- ACSM3 (acyl-CoA synthetase medium chain family member 3): PMID 22895144, 20179203, 21633906, 22002308, 21712452, 23686310
- BCL2 (BCL2 apoptosis regulator): PMID 21697949, 22615771, 20723300, 21302442, 22895144, 22128141
- EGF (epidermal growth factor): PMID 19850643, 20471514, 22819259, 22127954, 20939812, 24627483
- IGF1 (insulin like growth factor 1): PMID 23138182, 20110419, 21923653, 20686120, 22322669, 21062912
- SDC1 (syndecan 1): PMID 21569701, 23437401, 24989288, 21468039, 23198928, 24286313
- TNFSF11 (TNF superfamily member 11): PMID 24370033, 21569702, 22614932, 24486586, 22101248, 21518496
- MYC (MYC proto-oncogene, bHLH transcription factor): PMID 22899491, 21468039, 23545701, 20606045, 24496825, 24691427
- ESR1 (estrogen receptor 1): PMID 20701607, 21292820, 20110775, 22537901, 24815720
